Organism: Homo sapiens
Source: Enrichr library Orphanet Augmented 2021
Set type: genes associated with a disease
Resource: http://www.orphadata.org/

Genes (101):
LIN9, PRC1, AUNIP, NDC80, ZGRF1, TIPIN, MCM10, WDR76, FANCI, ORC1, CENPL, GMPS, WDHD1, DIAPH3, KIF15, CDC7, FANCB, RBL1, EXO1, RAD18, NUP155, POLQ, PRIM1, CENPF, RFC3,
KNTC1, BUB1B, SPDL1, NUSAP1, KIF14, RAD51, CCDC138, BRCA2, C5orf34, RAD51AP1, SMC4, DBF4, SUV39H2, CLSPN, BLM, ATAD2, ZWILCH, RAD54B, STIL, ESCO2, KIF23, MAD2L1, CHEK1, ARHGAP11A, SKA3,
CENPK, NCAPG2, NCAPG, KIF20B, KIF18A, CENPE, DTL, HAUS6, ASPM, SGO2, DEPDC1, PLK4, NUF2, BUB1, CCNA2, CKAP2, CKAP2L, DEPDC1B, BRIP1, POLA1, FBXO5, MELK, DDIAS, DNA2, CCNE2,
CENPH, PRIM2, CENPI, ERCC6L, KIF11, MND1, NEIL3, POLE2, HELLS, SGO1, CIP2A, RFC4, KNL1, PARPBP, MTBP, FANCM, ATAD5, SASS6, TTK, SMC2, BRCA1, VRK1, CDC6, PPAT, SHCBP1,
DLGAP5

Set: VACTERL with hydrocephalus ORPHA:3412
